Organism: Homo sapiens
Source: DSigDB
Evidence: approved drug, PubChem bioassay activity

Targets (5):
- AR (androgen receptor): Potency 21.1317 uM
- NR3C1 (nuclear receptor subfamily 3 group C member 1): Ratio Potency (uM) 16.9301 uM
- SRD5A3 (steroid 5 alpha-reductase 3)
- SRD5A1 (steroid 5 alpha-reductase 1)
- SRD5A2 (steroid 5 alpha-reductase 2)

Compound: Dutasteride
